Healthcare associated pneumonia
Homo sapiens, DisGeNET, all sources

UMLS: C1443237
Class: Disease or Syndrome

Score below 0.1, mostly text-mined (22):
ALB, CYP1A1, ACE, ACACA, AMBP, BCL2A1, CALCA, CRP, CTAA1, IL6, IL17A, LNPEP, MAPT, SERPINB6, UROD, UTRN, DENR, HACD1, SLC9A6, CAP1, SORBS1, BRD4
